regulation of testosterone biosynthetic process
Bos taurus, Gene Ontology annotations

Any process that modulates the frequency, rate or extent of testosterone biosynthetic process.

Identifier: GO:2000224
Parent terms: is a regulation of ketone biosynthetic process; is a regulation of steroid biosynthetic process
Regulates: regulates testosterone biosynthetic process
Child terms with annotated genes: negative regulation of testosterone biosynthetic process (2)
Aspect: biological process
Evidence codes: ISS sequence or structural similarity

Genes annotated directly (2):
- BGLAP (bone gamma-carboxyglutamate protein): involved in, ISS
- GPRC6A (G protein-coupled receptor class C group 6 member A): involved in, ISS

Further genes annotated to more specific terms (2):
- FANCD2OS (FANCD2 opposite strand)
- WNT4 (Wnt family member 4)
